Disease: immunodeficiency due to CD25 deficiency
Species: Homo sapiens
Database: GenCC gene-disease validity submissions
Identifier: MONDO:0011664

Genes (1):
- IL2RA (interleukin 2 receptor subunit alpha): definitive (autosomal recessive, ClinGen) PMID:7584142 PMID:9096364; strong (autosomal recessive, Labcorp Genetics (formerly Invitae)) PMID:9096364 PMID:17196245; supportive (autosomal recessive, Orphanet) PMID:9096364; strong (autosomal recessive, PanelApp Australia) PMID:9096364 PMID:17196245
